GLI2 (GLI family zinc finger 2)
Homo sapiens, ChEA3 tissue library, pancreas

Content: genes co-expressed with the factor in samples of this tissue

Co-expressed genes (300):
NCOR2, BCAR1, SBF1, LTBP3, PITPNM1, ARAP3, PLXNB2, ADAM15, GPR153, SIPA1, SLC26A1, MEGF6, HDAC7, TSC2, MED15, FLYWCH1, PHLDB1, UNC93B1, TEKTIP1, EHBP1L1, INPPL1, CLCF1, OSBPL5, PCNX3, RP11-1212A22.1,
RNF31, HGS, DGKQ, CARD10, C15orf62, LMF2, PKD1P6, TCIRG1, NUMA1, PKD1P1, ARHGEF17, TRIOBP, MPRIP, RP11-958N24.1, TNRC18, HSPG2, FBXL19, ABCD1, PROB1, LAMA5, PRR12, PML, ARHGAP27, TEPSIN, CLCN7,
PDLIM7, CEP170B, CAPN10, SSH3, SBNO2, ARHGEF2, INTS1, DVL1, ATP13A1, WDR81, LRP1, RP11-927P21.4, FHOD1, CACNB3, INF2, GRK2, RTEL1-TNFRSF6B, NRBP2, GDPD5, MIGA2, TOP3B, CAPN15, SPTBN2, XRCC3, ATXN2L,
FAAP100, CASKIN2, GLI1, SOX13, PKD1, CNOT12, EML3, PACS2, USP35, PLCD3, HDAC10, MAP3K11, PLEC, NCKAP5L, ZNF335, TGFB1I1, RHBDF1, ZFYVE28, WDR90, LRFN4, FOXL1, ARHGEF40, RNPEPL1, TBC1D10B, FBRS,
SAMD10, ZDHHC11, TOR4A, TRABD, BRF1, ARAP1, SCARF2, TOM1L2, OGFR, SNAPC4, STING1, NDOR1, UBALD1, ANAPC2, TTC7A, MAPK8IP3, MST1R, EVPL, PEAR1, RFX1, IGSF9B, TNK2, LZTR1, ATN1, TUBGCP6,
MXRA8, FZR1, E4F1, PHETA2, PPIL2, LRRC14, LGR6, MYRF, AP2A1, PIGQ, ANO8, ZNF598, FRMD8, TTLL12, ZNF341, NGEF, REXO1, TRIM11, CARD11, RHOT2, ABCA2, ZDHHC8, NIBAN2, CIC, ITGB4,
PMEPA1, SCNN1D, SETD1B, TRMT2A, PLPP2, STAT6, EVI5L, LIMK1, DMWD, LRRC56, TRIM8, CICP14, NFKB2, ARHGAP39, SIX5, PIP5K1C, BRAT1, TEAD3, IL4R, INPP5E, TPCN1, DNASE1L2, ATG2A, PFKL, ATOSB,
RHBDF2, MFSD12, MNMIP1, CACTIN, LAMB2, POLRMT, PLD2, ZNF646, MTA1, ZNF213, TRIM47, FHIP2B, RAB43, RIN1, MAST2, TMEM259, RAPGEF3, MNT, DDX11, IQSEC2, ZMIZ2, ARRDC1, PLEK2, NAB2, TNS2,
SH3BP2, ARHGEF1, WDR24, CTBP1, AGAP3, MAMDC4, RP11-392E22.5, TRAF7, C1orf159, MYO18A, FCHSD1, MOV10, AKT1, HS3ST1, CEP131, EME2, PTPN23, GRIN2D, SH3GLB2, PLEKHH3, ZNF469, ADM2, ATF6B, POLM, TELO2,
TMEM184B, MYO19, OBSCN, TAOK2, AC145212.2, SLC2A4RG, MT-ND4, ELFN2, KMT2B, ITPR3, DENND4B, RARG, MIER2, LCAT, AGRP, MICALL2, DENND6B, ADAMTS13, MED25, HSF1, RUSC1, PPAN-P2RY11, BAHCC1, SLC12A4, DOCK6,
DENND3, H3-4, STPG3, AXIN1, MROH6, KCNN4, SCRIB, DMPK, MVP, NOTCH1, PNPLA6, ARHGAP33, THBS3, AIFM3, SLC8B1, FBXL8, LIME1, IGHMBP2, SLC4A2, MLLT6, RAI1, MAU2, HIC1, FBF1, ZNF865,
ZNF276, TRPM4, ABTB1, ABHD17A, TMC6, DDX51, ARFGAP1, MUS81, SLC75A1, PARP3, MYO9B, LGALS3BP, RTEL1, PRICKLE3, PIEZO1, ALG12, TAF1C, PLEKHG5, SLC26A6, GAS2L1, SLC35C1, ARFRP1, SH2B1, UBA7, FASTK
